Organism: Homo sapiens
Source: Enrichr library Rare Diseases GeneRIF ARCHS4 Predictions
Set type: genes associated with a disease
Resource: https://www.ncbi.nlm.nih.gov/gene/about-generif

Genes (200):
ABCA2, ABR, ACAP3, ADAM11, ADD1, ADGRB2, ADORA1, AGAP2, AGAP3, AK5, AKT1, ANKRD52, AP2B1, APP, ARF3, ARHGAP21, ARHGAP35, ARHGEF11, ARHGEF2, ARHGEF25, ARL8A, ASPNAT, ATN1, ATP1A3, ATP2A2,
ATP2B2, ATRN, ATXN7L3, B3GAT1, BCL2L2, BRSK1, CADM3, CALM3, CAMK2A, CAMKK2, CAMTA2, CDC42BPB, CDC50A, CENPB, CHMP4B, CHN1, CIC, CLIP2, CLPTM1, CLSTN3, CNTNAP1, CPLX2, CTIF, DAB2IP, DCTN1,
DGKZ, DIRAS1, DLG4, DNAJB2, DNAJC5, DNAJC6, DNM1, DYNC1H1, DYNLL2, EPB41L1, EPB41L3, FAIM2, FAM163B, FAM168A, FAM168B, FBXL16, GABARAPL1, GABBR1, GAS7, GDI1, GIT1, GNAO1, GNB1, GPRC5B, GRIN1,
GRINA, HCN2, HNRNPUL2, HPCAL4, IDS, IGF2R, IQSEC1, IQSEC2, ITPK1, KCNA2, KCNC3, KCNJ9, KCNS1, KCTD2, KIAA0513, KIF1A, KIF1C, KIF5A, KLC2, LAMP1, LGI3, LMTK3, LRP1, LYNX1, MADD,
MAP1A, MAP3K10, MAP4, MAP7D1, MAPK8IP1, MAPK8IP3, MAPRE3, MBP, MEGF8, MINK1, MPRIP, MTSS2, MTURN, MYO9B, NACC2, NCDN, NCS1, NDRG2, NDST1, NEURL4, NFE2L1, NFIX, NGEF, NRXN2, OGFRL1,
PACSIN1, PAFAH1B1, PAQR6, PCDHGC5, PDZD4, PHYHIP, PI4KA, PIP5K1C, PKD1, PLEKHB1, PLEKHM2, PNMA8B, PNPLA6, PPFIA3, PPFIA4, PPP1R12C, PPP1R9B, PPP2R2C, PPP2R5B, PPP3R1, PRKACA, PRKAR1B, PRNP, PSD, PTPA,
RAB35, RAB5B, RAB6B, RALGDS, RIMS3, RUSC2, SBF1, SCAF1, SEPTIN4, SEPTIN5, SH3BP5L, SIN3B, SIRPA, SKI, SLC12A5, SLC17A7, SLC25A23, SLC6A17, SNAP25, SNCB, SNPH, SORT1, SPTAN1, SPTBN4, STX1B,
STXBP1, SYN1, SYN2, SYP, TAOK2, TBC1D9B, TEF, TFE3, THRA, TLN1, TMEM151B, TMEM63B, TNPO2, TOLLIP, TOM1L2, TPCN1, TPPP, TUBB4A, UPF1, WBP2, YWHAG, YWHAH, ZBTB47, ZC3H7B, ZER1

Gene list: Corticobasal degeneration
